Organism: Homo sapiens
Source: ChEA3 tissue library, other lower GI
Content: genes co-expressed with the factor in samples of this tissue

Co-expressed genes (300):
ALG10B, ZNF443, ZNF441, ZNF17, ZNF112, ZNF354C, ZNF780B, SMARCAD1, SMC6, CHML, ZFP28, KLHL7, HAUS6, EFCAB7, G2E3, ZNF181, TAS2R20, TIGD7, TRIM33, TAS2R14, ZNF107, PTAR1, ZNF260, ZNF184, TMEM106B,
GPR180, TRIM23, UBA6, BCLAF1, ZBTB44, MANEA, ZBTB41, PDE6C, ATF2, WDR36, IPO11, DNAJB14, TASOR, CHIC1, RBM26, ZNF510, ASB4, ZBTB33, ZBTB11, CBR4, ZFP1, ANGEL2, TAF1A, ZFAND4, ASF1A,
POT1, RPRD1A, ZNF254, MIB1, ZNF180, ZNF84, IMPACT, CEP85L, SUV39H2, SMAD4, ZFYVE16, RNF138, APLF, ZNF680, ZNF736, NEDD1, PTPN4, MFAP3, RBAK, CRYZP1, CDH12P2, APPL1, RC3H1, ZDHHC17, CLOCK,
ZNF12, LTN1, MTX3, TMED8, SP4, KATNAL1, ZMYM2, INTS2, GYPE, SNX14, ZNF721, MBTD1, GGNBP1, UBE3A, SMARCA5, KANSL1L, GNPDA2, HECTD2, ZNF146, ZNF41, CASD1, TENT2, USP37, MATR3, MSL2,
MINDY3, GABPA, PDIK1L, TRAPPC13, NHLRC2, ZMYM1, PRKD3, TRUB1, MARCHF7, RCHY1, ZNF709, CPSF6, ZNF614, IQCB1, MAP3K2, HACE1, WDR35, SPATA6, GTF2A1, MTMR7, RMP64, AACSP1, ZBTB1, RAB11FIP2, CCSAP,
USP45, ZNF670, FRS2, CCNT1, TOP2B, ICE2, AC007000.10, PUS7L, SLC25A40, REST, ERI1, MAP4K5, RBM27, BRAF, GPBP1, FBXO3, TRNT1, NUFIP2, PIAS2, RFX3, ZNF195, FBXO11, SMAD5, ZNF624, ZNF37BP,
CCNJ, PPAT, GTF3C3, MAP4K3, ERGIC2, AKAP11, RP11-474D14.2, LATS1, ABCA11P, ALG6, EPM2AIP1, LIN54, PFN1P2, ATG4C, SLC35A5, FBXO30, LECT2, RP11-255H23.2, XPO1, G3BP1, OR11A1, RP11-526D8.11, MAP3K7, ADAM10, ZBED8,
PTBP2, DZIP3, AEBP2, AL596220.1, PIGN, FGFR1OP2, XPO4, CAPN7, DPY19L2P1, ADAM22, RBM12B, FANCM, DDX6, DCAF17, PHF6, SAMTOR, KLHL28, ZBTB26, AC008914.1, TUBE1, PAPOLA, NUDT13, TAF5, EXOC5, PAXBP1,
ZNF678, ZNF117, TIA1, YTHDC2, ZNF572, PCNX4, OXR1, BNIP3P26, ZNF92, ETAA1, SLC25A36, RANBP2, ZNF25, SOCS4, DCUN1D1, SLC30A6, OSBPL8, SIRT1, SENP6, FNBP1L, TRMT5, ZNF24, TMEM184C, PABPC4L, LNPEP,
ZNF484, BRWD3, KTN1, SP3, DCLRE1A, HLTF, ZNF654, ZNF780A, THOC1, VPS54, PRMT3, PCMTD1, POLI, RANBP6, ZFX, CPNE3, CCNC, LIN9, HNRNPU, ATRX, RSPRY1, STAM2, CLK4, TLCD4-RWDD3, FAM76B,
WDR5B, SCAF11, DMTF1, HCFC2, N4BP2L2, AGPS, HSPA13, FAM13B, TMEM168, NLGN1, ANKRD13C, ZNF638, ZNF148, LRRC40, MYSM1, AGL, KLHL9, GLYAT, MED13, TMTC3, ATAD1, ZNF782, PIK3C3, KRR1P1, GPR85,
RBBP9, ZNF227, PPIP5K2, ZNF286A, SNX13, LARP4, CARF, CREB1, ZNF248, INSL4, ZXDB, ZBTB6, ZNF300, STAG2, GUF1, SFPQ, PLEKHA8, RPE, CTDSPL2, ZBED5, GOPC, POLE2, CHM, ZNF770, ELMOD2

Transcription factor: ZNF420 (zinc finger protein 420)
